GO term: follicle-stimulating hormone complex
Species: Mus musculus
Database: Gene Ontology annotations
Description: A gonadotrophic glycoprotein hormone secreted, in mammals, by the anterior pituitary gland; consists of alpha and beta subunits, the latter of which confers hormonal specificity.
Identifier: GO:0016914
Synonyms: follicle stimulating hormone complex; FSH complex
Parent terms: is a pituitary gonadotropin complex
Aspect: cellular component
Evidence codes: IBA biological aspect of ancestor; IEA electronic annotation; ISO sequence orthology; ISS sequence or structural similarity

Genes annotated directly (2):
- Cga (glycoprotein hormones, alpha subunit): part of, ISS; IBA; IEA; ISO
- Fshb (follicle stimulating hormone beta): part of, ISS; IEA; ISO
